Organism: Mus musculus
Source: Gene Ontology annotations
Aspect: molecular function
Evidence codes: TAS traceable author statement

Genes annotated directly (2):
- Unc13b (unc-13 homolog B): enables, TAS PMID:10440375
- Unc13c (unc-13 homolog C): enables, TAS PMID:11150314

GO term: non-kinase phorbol ester receptor activity
Combining with a phorbol ester and transmitting the signal by a mechanism independent of kinase activity.
Identifier: GO:0001566
Parent terms: is a phorbol ester receptor activity
